Dehalobacter restrictus DSM 9455: curated Gene Ontology annotations
Source: UniProt-GOA
Evidence codes: EXP inferred from experiment

plasma membrane (cellular component, GO:0005886)
- pceA (Tetrachloroethene reductive dehalogenase): located in, EXP PMID:9224702; located in, EXP PMID:8636034; located in, EXP PMID:12902251

tetrachloroethene reductive dehalogenase activity (molecular function, GO:0050629)
- pceA: enables, EXP PMID:12902251; enables, EXP PMID:9224702; enables, EXP PMID:8636034

trichloroethene reductive dehalogenase activity (molecular function, GO:0050697)
- pceA: enables, EXP PMID:12902251; enables, EXP PMID:8636034
